RP11-467K18.2
Homo sapiens, miEAA, NPInter mature

microRNAs (2):
- hsa-miR-503-3p
- hsa-miR-744-3p
